Organism: Homo sapiens
Source: Harmonizome dataset DISEASES Text-mining Gene-Disease Association Evidence Scores
Set type: disease
Association: gene-disease associations from automated text-mining of biomedical literature
Measurement: association by text-mining

Genes (38):
SLC12A3 CLCNKB SLC12A1 KCNJ1 SLC12A9 BSND WNK4 WNK1 SLC12A8 KLHL3 SLC12A5 TRPM6 REN SLC12A2 TRPV5 KCNJ12 MGAM KLHL2 SLC12A6 SYVN1 CBS AQP2 CUL3 CLDN16 KCNJ10
TRPV6 ATP6AP2 SYNPO NR3C2 KCNMA1 CASR SGK1 GSTP1 SLC26A4 S100A4 NPHS2 PTH CALB1

Gene list: gitelman syndrome
OMIM mapping confirmed by DO. [SN]. (Human Disease Ontology, DOID_0050450)
